Organism: Homo sapiens
Source: Harmonizome dataset HumanCyc Pathways
Set type: pathway
Association: protein-pathway associations from curated pathways
Measurement: association by literature curation

Genes (24):
ALDOA ALDOB ALDOC BPGM ENO1 ENO2 ENO3 FBP1 FBP2 G6PC1 G6PC2 G6PC3 GAPDH GAPDHS GPI MDH1 MDH2 PC PCK1 PGAM1 PGAM2 PGK1 PGK2 TPI1

Gene list: gluconeogenesis
The formation of glucose from noncarbohydrate precursors, such as pyruvate, amino acids and glycerol. (Gene Ontology, GO_0006094)
Link: http://humancyc.org/HUMAN/NEW-IMAGE?type=PATHWAY&object=PWY66-399
